GO term: response to nutrient
Species: Pseudomonas aeruginosa PAO1
Database: Gene Ontology annotations
Description: Any process that results in a change in state or activity of a cell or an organism (in terms of movement, secretion, enzyme production, gene expression, etc.) as a result of a nutrient stimulus.
Identifier: GO:0007584
Synonyms: response to nutrients
Parent terms: is a response to nutrient levels; is a response to chemical
Aspect: biological process
Evidence codes: IBA biological aspect of ancestor

Genes annotated directly (2):
- bkdA2 (2-oxoisovalerate dehydrogenase subunit beta): involved in, IBA
- PA3416 (pyruvate dehydrogenase E1 component subunit beta): involved in, IBA
